# Autosomal dominant combined immunodeficiency due to ERBIN deficiency

Organism: Homo sapiens
Source: Orphanet rare diseases and associated genes

Associated genes (1):
- ERBIN (erbb2 interacting protein): disease-causing germline mutation(s) (loss of function), PMID:28126831

Identifier: ORPHA:656912
Parent terms: is a Genetic immune deficiency with skin involvement; is a Hyper-IgE syndrome; is a Immune deficiency with skin involvement
